Gene list: Complete Atrioventricular Block
Species: Homo sapiens
Database: Harmonizome dataset DisGeNET Gene-Disease Associations
Link: https://www.disgenet.org/browser/0/1/0/C0151517
Set type: disease
Association: gene-disease associations curated from genetic association studies
Measurement: genetic association by data aggregation from genome-wide association and other genetic association studies

Genes (357):
ABCB1, ACE, ACVR2B, ADAM17, ADAMTS13, ADAR, ADCYAP1, ADIPOQ, ADO, AFP, AIM2, ALB, ANGPT2, ANGPTL2, APOA1, APOA5, APOBEC3A, APOBEC3G, APOC3, AQP4, ARFGEF1, ARHGAP4, ARID2, ATF6, ATN1,
ATP5IF1, BATF, BCL2, BGN, BMAL2, C2, C3, CALCR, CALR, CASP1, CAT, CCL11, CCL24, CCL26, CCL5, CCN2, CCR8, CD14, CD163, CD244, CD248, CD274, CD276, CD28, CD34,
CD36, CD40, CD69, CD86, CDKN2A, CDO1, CHDH, CHI3L1, CIITA, CISH, CLTC, CNR1, CNR2, COX5A, COX8A, CP, CPB2, CPOX, CR1, CRP, CST3, CTHRC1, CTNNB1, CUX1, CXCL10,
CXCL12, CXCL13, CXCL6, CXCL8, CXCL9, CXCR1, CXCR3, CXCR5, CYBB, CYP27B1, DCK, DES, DNMT1, DNMT3A, DSTN, EBI3, EHMT2, EP400, EPAS1, EPHA1, EPO, ERV3-1, ESR1, EXTL3, F11,
F2, FABP4, FAS, FBL, FCGR3A, FCGR3B, FCN2, FGF21, FGL2, FOLH1, FOXP3, FSD1, FSD1L, GCA, GEM, GGT1, GGTLC1, GGTLC3, GHRL, GJA5, GOLM1, GOLPH3, GPBAR1, GPT, GPT2,
GSN, GSTK1, GSTM3, GSTP1, GZMB, HAVCR2, HCN2, HCN4, HDAC4, HDAC9, HIF1A, HLA-A, HLA-B, HLA-C, HLA-DMA, HLA-DPA1, HLA-DPB1, HLA-DQA1, HLA-DQB1, HLA-DRB1, HLA-DRB5, HLA-E, HLA-G, HMGB1, HNRNPH1,
HOXA10, HOXD13, HP, HSF4, HSPA1L, HTR4, ICOS, IFI16, IFIH1, IFNA1, IFNA13, IFNA2, IFNAR1, IFNAR2, IFNB1, IFNG, IFNGR1, IFNGR2, IFNL3, IFNL4, IGF1R, IGFBP2, IGFBP7, IL10, IL15,
IL17A, IL17F, IL18, IL18R1, IL1A, IL1B, IL1RN, IL2, IL21, IL21R, IL22, IL23A, IL23R, IL2RA, IL32, IL4, IL6, IL7R, IRF5, IRF7, ISG20, ITGAE, JMJD6, KCNH2, KCNQ1,
KCTD9, KIF1B, KIR2DL1, KIR2DL3, KIR2DS1, KIR3DL1, KIR3DL2, KLRC1, KLRC2, KLRC4-KLRK1, KLRG1, KLRK1, KRT18, KRT5, LCN2, LGALS3, LGALS3BP, LGALS9, LOC102724197, MAL, MAP2K7, MAPK9, MAPKAP1, MAVS, MBD1,
MBD2, MBD4, MBL2, MBOAT7, MMP9, MOV10, MPI, MT-ATP8, MT1G, MT1M, NAMPT, NCAM1, NCR1, NDRG2, NKX2-5, NLRP3, NOL3, NR3C1, NUCB1, OPN1SW, OPRL1, PAEP, PAG1, PCYT1A, PDCD1,
PDIA3, PIN1, PLA2G2A, PLAAT4, PLAGL1, PMM2, PNOC, PNPLA3, PON1, POU5F1, PPARG, PPIP5K1, PPP1R2C, PSMB9, PTCRA, PTPN11, RAG1, RAPGEF5, RASD2, RBM45, RETN, RGN, RIGI, RIPK3, RO60,
ROBO3, RORA, RPTOR, RRM2B, S100A12, S100A4, S100A9, SFTA2, SH2B1, SIGLEC1, SIGLEC9, SIRT1, SLC10A1, SLC17A5, SLC4A1, SLC6A8, SLC8A1, SLCO6A1, SMOC1, SOCS1, SOD1, SOX11, SOX9, SPP1, SRY,
SSB, STAT1, STAT3, STAT4, STING1, STS, TAP1, TAP2, TAPBP, TBC1D9, TBX18, TBX21, TCF19, TDP2, TERT, TGFB1, TICAM1, TIPE2, TLR1, TLR2, TLR3, TLR4, TLR5, TLR7, TLR8,
TLR9, TMEFF2, TMEM11, TNF, TNFRSF1A, TNFRSF1B, TNFRSF6B, TNFSF10, TNFSF13B, TNPO1, TRIM21, TRIM69, TSC1, TSC2, TTN, TXN, UBE2L3, UBE2Q1, UQCRB, USP18, VARS2, VCX, VDR, VHL, VIM,
VPS51, VPS53, VWF, XPO4, XRCC4, ZACN, ZCCHC14
